microRNA set: Pten
Species: Mus musculus
Database: miEAA, NPInter mature

microRNAs (14):
- mmu-miR-132-3p
- mmu-miR-148a-3p
- mmu-miR-148b-3p
- mmu-miR-152-3p
- mmu-miR-181a-5p
- mmu-miR-181b-5p
- mmu-miR-181c-5p
- mmu-miR-181d-5p
- mmu-miR-212-3p
- mmu-miR-23a-3p
- mmu-miR-23b-3p
- mmu-miR-328-3p
- mmu-miR-543-3p
- mmu-miR-6395
